Disease: amyotrophic lateral sclerosis type 13
Species: Drosophila melanogaster
Database: Alliance of Genome Resources disease annotations
Description: An amyotrophic lateral sclerosis where a mutation that has material basis in the ATXN2 gene on chromosome 12 contributes to suscepitbility.
Identifier: DOID:0060204
Synonyms: ALS13; amyotrophic lateral sclerosis 13
Parent terms: is a amyotrophic lateral sclerosis
Evidence codes: IEA electronic annotation

Associated genes (1):
- Atx2 (Ataxin-2): implicated via orthology, IEA based on PBP1 (Sce)
